Pseudomonas sp. 101: curated Gene Ontology annotations
Source: UniProt-GOA
Evidence codes: EXP inferred from experiment

formate dehydrogenase (NAD+) activity (molecular function, GO:0008863)
- P33160 (Formate dehydrogenase): enables, EXP PMID:8484798; enables, EXP PMID:12144528
